# PMC10245467-mmc3.pdf-234-SMG1 SMG1

Organism: Homo sapiens
Source: Enrichr library Rummagene kinases
Set type: gene sets mined from supplementary tables of open-access papers
Resource: https://rummagene.com/

Genes (53):
APOL3, SH3BGR, APOL4, BLTP2, PXYLP1, WBP1L, TECR, DCDC2B, JUN, EGR2, UBE2E2, APOL1, XRCC6, SUGP1, MCC, DGAT2, UBE2G1, GPR75, RGCC, SIGLECL1, SIGLEC24P, MYADM, AAK1, TBC1D2B, JUND,
FBXW11, FRMD4A, ZNF512, DMP1, UBE2V2, DHRS1, SOX17, WDHD1, ANKRD39, DTNA, SNX15, EXOG, SIGLEC1, TRMT2B, STAT5A, KRT13, PARP14, HAND2, JARID2, IL21, LRRCC1, SECTM1, TP53I11, APOL2, SMIM8,
VWA5A, CEBPD, CAMP

Study: PMC10245467
